Condition, Preneoplastic
Homo sapiens, DisGeNET, curated associations

UMLS: C0282313
Class: Neoplastic Process

Associated genes (110):
- ABL1 (ABL proto-oncogene 1, non-receptor tyrosine kinase): score 0.30; CTD; 1 papers
- ACTC1 (actin alpha cardiac muscle 1): score 0.30; CTD; 1 papers
- ACY1 (aminoacylase 1): score 0.30; CTD; 1 papers
- AKT1 (AKT serine/threonine kinase 1): score 0.30; CTD; 1 papers
- ALDH2 (aldehyde dehydrogenase 2 family member): score 0.30; CTD; 1 papers
- ANXA4 (annexin A4): score 0.30; CTD; 1 papers
- ARG1 (arginase 1): score 0.30; CTD; 1 papers
- ATP5F1B (ATP synthase F1 subunit beta): score 0.30; CTD; 1 papers
- BCAT2 (branched chain amino acid transaminase 2): score 0.30; CTD; 1 papers
- CCND1 (cyclin D1): score 0.30; CTD; 1 papers
- CAT (catalase): score 0.30; CTD; 1 papers
- CDH1 (cadherin 1): score 0.30; CTD; 1 papers
- CDKN2A (cyclin dependent kinase inhibitor 2A): score 0.30; CTD; 1 papers
- CDX2 (caudal type homeobox 2): score 0.30; CTD; 1 papers
- CEBPA (CCAAT enhancer binding protein alpha): score 0.30; CTD; 1 papers
- CFL1 (cofilin 1): score 0.30; CTD; 1 papers
- CHN2 (chimerin 2): score 0.30; CTD; 1 papers
- CISH (cytokine inducible SH2 containing protein): score 0.30; CTD; 1 papers
- CPS1 (carbamoyl-phosphate synthase 1): score 0.30; CTD; 1 papers
- EFNB2 (ephrin B2): score 0.30; CTD; 1 papers
- EGF (epidermal growth factor): score 0.30; CTD; 1 papers
- EIF4EBP1 (eukaryotic translation initiation factor 4E binding protein 1): score 0.30; CTD; 1 papers
- FOXM1 (forkhead box M1): score 0.30; CTD; 1 papers
- FTH1 (ferritin heavy chain 1): score 0.30; CTD; 1 papers
- GJB1 (gap junction protein beta 1): score 0.30; CTD; 1 papers
- GSTA4 (glutathione S-transferase alpha 4): score 0.30; CTD; 1 papers
- GSTP1 (glutathione S-transferase pi 1): score 0.30; CTD; 6 papers
- HADH (hydroxyacyl-CoA dehydrogenase): score 0.30; CTD; 1 papers
- HRAS (HRas proto-oncogene, GTPase): score 0.30; CTD; 1 papers
- IGF2 (insulin like growth factor 2): score 0.30; CTD; 1 papers
- IGFBP1 (insulin like growth factor binding protein 1): score 0.30; CTD; 1 papers
- IL6 (interleukin 6): score 0.30; CTD; 1 papers
- IRS1 (insulin receptor substrate 1): score 0.30; CTD; 1 papers
- KRT8 (keratin 8): score 0.30; CTD; 1 papers
- MDM2 (MDM2 proto-oncogene): score 0.30; CTD; 1 papers
- MGMT (O-6-methylguanine-DNA methyltransferase): score 0.30; CTD; 1 papers
- MPO (myeloperoxidase): score 0.30; CTD; 1 papers
- MUC1 (mucin 1, cell surface associated): score 0.30; CTD; 1 papers
- PEBP1 (phosphatidylethanolamine binding protein 1): score 0.30; CTD; 1 papers
- PRDX1 (peroxiredoxin 1): score 0.30; CTD; 1 papers
- PHB1 (prohibitin 1): score 0.30; CTD; 1 papers
- PIM1 (Pim-1 proto-oncogene, serine/threonine kinase): score 0.30; CTD; 1 papers
- PRKAA1 (protein kinase AMP-activated catalytic subunit alpha 1): score 0.30; CTD; 1 papers
- PRKG1 (protein kinase cGMP-dependent 1): score 0.30; CTD; 1 papers
- MAPK8 (mitogen-activated protein kinase 8): score 0.30; CTD; 1 papers
- MAPK9 (mitogen-activated protein kinase 9): score 0.30; CTD; 1 papers
- MAP2K7 (mitogen-activated protein kinase kinase 7): score 0.30; CTD; 1 papers
- PTGS2 (prostaglandin-endoperoxide synthase 2): score 0.30; CTD; 2 papers
- SERPINB3 (serpin family B member 3): score 0.30; CTD; 1 papers
- SIX3 (SIX homeobox 3): score 0.30; CTD; 1 papers
- SOD2 (superoxide dismutase 2): score 0.30; CTD; 2 papers
- STAT3 (signal transducer and activator of transcription 3): score 0.30; CTD; 1 papers
- STAT5A (signal transducer and activator of transcription 5A): score 0.30; CTD; 1 papers
- TPM4 (tropomyosin 4): score 0.30; CTD; 1 papers
- TRIO (trio Rho guanine nucleotide exchange factor): score 0.30; CTD; 1 papers
- TSC2 (TSC complex subunit 2): score 0.30; CTD; 1 papers
- VEGFA (vascular endothelial growth factor A): score 0.30; CTD; 1 papers
- PSCA (prostate stem cell antigen): score 0.30; CTD; 1 papers
- IFT88 (intraflagellar transport 88): score 0.30; CTD; 1 papers
- ALDH4A1 (aldehyde dehydrogenase 4 family member A1): score 0.30; CTD; 1 papers
- GSTO1 (glutathione S-transferase omega 1): score 0.30; CTD; 1 papers
- NR1I3 (nuclear receptor subfamily 1 group I member 3): score 0.30; CTD; 2 papers
- TNK2 (tyrosine kinase non receptor 2): score 0.30; CTD; 1 papers
- YIF1A (Yip1 interacting factor homolog A, membrane trafficking protein): score 0.30; CTD; 1 papers
- UQCR11 (ubiquinol-cytochrome c reductase, complex III subunit XI): score 0.30; CTD; 1 papers
- SULF1 (sulfatase 1): score 0.30; CTD; 1 papers
- WSCD1 (WSC domain sialate O sulfotransferase 1): score 0.30; CTD; 1 papers
- EXOSC2 (exosome component 2): score 0.30; CTD; 1 papers
- COG4 (component of oligomeric golgi complex 4): score 0.30; CTD; 1 papers
- ZBTB20 (zinc finger and BTB domain containing 20): score 0.30; CTD; 1 papers
- NOP16 (NOP16 nucleolar protein): score 0.30; CTD; 1 papers
- ERGIC3 (ERGIC and golgi 3): score 0.30; CTD; 1 papers
- TRIT1 (tRNA isopentenyltransferase 1): score 0.30; CTD; 1 papers
- DPP10 (dipeptidyl peptidase like 10): score 0.30; CTD; 1 papers
- PBLD (phenazine biosynthesis like protein domain containing): score 0.30; CTD; 1 papers
- DDX54 (DEAD-box helicase 54): score 0.30; CTD; 1 papers
- CCDC134 (coiled-coil domain containing 134): score 0.30; CTD; 1 papers
- PSD2 (pleckstrin and Sec7 domain containing 2): score 0.30; CTD; 1 papers
- AOPEP (aminopeptidase O (putative)): score 0.30; CTD; 1 papers
- COL23A1 (collagen type XXIII alpha 1 chain): score 0.30; CTD; 1 papers
- SLC52A3 (solute carrier family 52 member 3): score 0.30; CTD; 1 papers
- TMEM132D (transmembrane protein 132D): score 0.30; CTD; 1 papers
- SOCS4 (suppressor of cytokine signaling 4): score 0.30; CTD; 1 papers
- SIRPA (signal regulatory protein alpha): score 0.30; CTD; 1 papers
- TTLL9 (tubulin tyrosine ligase like 9): score 0.30; CTD; 1 papers
- PRICKLE2 (prickle planar cell polarity protein 2): score 0.30; CTD; 1 papers
- HIGD2A (HIG1 hypoxia inducible domain family member 2A): score 0.30; CTD; 1 papers
- TSLIG1 (tRNA splicing ligase complex subunit 1): score 0.30; CTD; 1 papers
- MIRLET7B (microRNA let-7b): score 0.30; CTD; 1 papers
- MIRLET7D (microRNA let-7d): score 0.30; CTD; 1 papers
- MIR125A (microRNA 125a): score 0.30; CTD; 1 papers
- MIR145 (microRNA 145): score 0.30; CTD; 1 papers
- MIR200B (microRNA 200b): score 0.30; CTD; 1 papers
- MIR211 (microRNA 211): score 0.30; CTD; 1 papers
- MIR212 (microRNA 212): score 0.30; CTD; 1 papers
- MIR26B (microRNA 26b): score 0.30; CTD; 1 papers
- MIR30A (microRNA 30a): score 0.30; CTD; 1 papers
- MIR30D (microRNA 30d): score 0.30; CTD; 1 papers
- MIR98 (microRNA 98): score 0.30; CTD; 1 papers
- MIR99B (microRNA 99b): score 0.30; CTD; 1 papers
- MIR324 (microRNA 324): score 0.30; CTD; 1 papers
- MIR331 (microRNA 331): score 0.30; CTD; 1 papers
- MIR338 (microRNA 338): score 0.30; CTD; 1 papers
- MIR340 (microRNA 340): score 0.30; CTD; 1 papers
- MIR196B (microRNA 196b): score 0.30; CTD; 1 papers
- MIR409 (microRNA 409): score 0.30; CTD; 1 papers
- MIR483 (microRNA 483): score 0.30; CTD; 1 papers
- MIR92B (microRNA 92b): score 0.30; CTD; 1 papers
- MIR652 (microRNA 652): score 0.30; CTD; 1 papers
- MAGED4 (MAGE family member D4): score 0.30; CTD; 1 papers
